Organism: Homo sapiens
Source: miEAA, GO Annotations mature

microRNAs (2):
- hsa-miR-16-5p
- hsa-miR-195-5p

microRNA set: positive regulation of glucosylceramidase activity (GO:1905125)
